# SMARCE1 (SWI/SNF related BAF chromatin remodeling complex subunit E1)

Organism: Homo sapiens
Source: RegNetwork

Targets (14):
NCOA3, RELB, NCOA1, RCOR1, ARID2, BAZ1B, SMAD1, NR3C1, SRC, NCOA2, SMARCA4, ESR1, ESR2, BRMS1
